Organism: Saccharomyces cerevisiae S288C
Source: Saccharomyces Genome Database phenotype annotations

Genes whose perturbation gives this phenotype (1):
- STT4 (1-phosphatidylinositol 4-kinase STT4): null, classical genetics, elevated temperature (37°C) PMID:8152413

Phenotype: heat sensitivity: increased (glucitol)
Parent terms: is a heat sensitivity: increased
